Organism: Mus musculus
Source: MSigDB 2026.2.Mm, Mammalian Phenotype Ontology

Members (92):
- Aff2 (AF4/FMR2 family, member 2)
- Ak4 (adenylate kinase 4)
- Ank2 (ankyrin 2, brain)
- Ap1s3 (adaptor-related protein complex AP-1, sigma 3)
- Btnl4 (butyrophilin-like 4)
- Cacna1c (calcium channel, voltage-dependent, L type, alpha 1C subunit)
- Calm1 (calmodulin 1)
- Cap2 (cyclase associated actin cytoskeleton regulatory protein 2)
- Casz1 (castor zinc finger 1)
- Cbx1 (chromobox 1)
- Cct3 (chaperonin containing TCP1 subunit 3)
- Cdh13 (cadherin 13)
- Cecr2 (CECR2, histone acetyl-lysine reader)
- Clcf1 (cardiotrophin-like cytokine factor 1)
- Clcnkb (chloride channel, voltage-sensitive Kb)
- Col6a3 (collagen, type VI, alpha 3)
- Dennd5b (DENN domain containing 5B)
- Dhx15 (DEAH-box helicase 15)
- Dnajc5b (DnaJ heat shock protein family (Hsp40) member C5 beta)
- Ebf2 (early B cell factor 2)
- Elovl5 (ELOVL fatty acid elongase 5)
- Eprs1 (glutamyl-prolyl-tRNA synthetase 1)
- Esrrg (estrogen-related receptor gamma)
- Fam13b (family with sequence similarity 13, member B)
- Fcgr3 (Fc receptor, IgG, low affinity III)
- Fnip1 (folliculin interacting protein 1)
- Fsd2 (fibronectin type III and SPRY domain containing 2)
- Gatm (glycine amidinotransferase (L-arginine:glycine amidinotransferase))
- Gbp2 (guanylate binding protein 2)
- Gja1 (gap junction protein, alpha 1)
- Gja5 (gap junction protein, alpha 5)
- Gt(ROSA)26Sor (gene trap ROSA 26, Philippe Soriano)
- Hcn3 (hyperpolarization-activated, cyclic nucleotide-gated K+ 3)
- Hopx (HOP homeobox)
- Hspg2 (perlecan (heparan sulfate proteoglycan 2))
- Iah1 (isoamyl acetate-hydrolyzing esterase 1 homolog)
- Igfbp3 (insulin-like growth factor binding protein 3)
- Impact (impact, RWD domain protein)
- Kcne1 (potassium voltage-gated channel, Isk-related subfamily, member 1)
- Kcne3 (potassium voltage-gated channel, Isk-related subfamily, gene 3)
- Kcne4 (potassium voltage-gated channel, Isk-related subfamily, gene 4)
- Kcnq1 (potassium voltage-gated channel, subfamily Q, member 1)
- Kl (klotho)
- Klf16 (Kruppel-like transcription factor 16)
- Klhl29 (kelch-like 29)
- Lmod2 (leiomodin 2 (cardiac))
- Mecp2 (methyl CpG binding protein 2)
- Metap1 (methionyl aminopeptidase 1)
- Mir1a-1 (microRNA 1a-1)
- Mmp13 (matrix metallopeptidase 13)
- Morc4 (microrchidia 4)
- Mto1 (mitochondrial tRNA translation optimization 1)
- Mybpc3 (myosin binding protein C, cardiac)
- Ndufa8 (NADH:ubiquinone oxidoreductase subunit A8)
- Nfic (nuclear factor I/C)
- Nhlh1 (nescient helix loop helix 1)
- Nos1ap (nitric oxide synthase 1 (neuronal) adaptor protein)
- Ntf5 (neurotrophin 5)
- Parp2 (poly (ADP-ribose) polymerase family, member 2)
- Pglyrp3 (peptidoglycan recognition protein 3)
- Phactr4 (phosphatase and actin regulator 4)
- Pierce2 (piercer of microtubule wall 2)
- Ppp2r5c (protein phosphatase 2, regulatory subunit B', gamma)
- Rbm20 (RNA binding motif protein 20)
- Rnf10 (ring finger protein 10)
- Scarb2 (scavenger receptor class B, member 2)
- Scn1a (sodium channel, voltage-gated, type I, alpha)
- Scn5a (sodium channel, voltage-gated, type V, alpha)
- Setd3 (SET domain containing 3)
- Sh3tc1 (SH3 domain and tetratricopeptide repeats 1)
- Slc13a5 (solute carrier family 13 (sodium-dependent citrate transporter), member 5)
- Slc18a2 (solute carrier family 18 (vesicular monoamine), member 2)
- Srsf5 (serine and arginine-rich splicing factor 5)
- Ssh2 (slingshot protein phosphatase 2)
- Stambp (STAM binding protein)
- Strip2 (striatin interacting protein 2)
- Sun5 (Sad1 and UNC84 domain containing 5)
- Syne1 (spectrin repeat containing, nuclear envelope 1)
- Thra (thyroid hormone receptor alpha)
- Tmem60 (transmembrane protein 60)
- Tnf (tumor necrosis factor)
- Tnnt2 (troponin T2, cardiac)
- Topors (topoisomerase I binding, arginine/serine-rich)
- Ube4a (ubiquitination factor E4A)
- Ucp1 (uncoupling protein 1 (mitochondrial, proton carrier))
- Usp35 (ubiquitin specific peptidase 35)
- Vdac3 (voltage-dependent anion channel 3)
- Vegfa (vascular endothelial growth factor A)
- Xirp1 (xin actin-binding repeat containing 1)
- Xirp2 (xin actin-binding repeat containing 2)
- Ypel2 (yippee like 2)
- Zfp804a (zinc finger protein 804A)

Set: MP_ABNORMAL_QT_INTERVAL
anomaly in the length of time required for ventricular depolarization and repolarization to occur, usually as a result of increased repolarization time, and is measured from the beginning of the QRS complex to the end of the T wave
Exact source: MP:0003899
